regulation of intestinal lipid absorption
Rattus norvegicus, Gene Ontology annotations

Any process that modulates the frequency, rate or extent of intestinal lipid absorption.

Identifier: GO:1904729
Parent terms: is a regulation of intestinal absorption
Regulates: regulates intestinal lipid absorption
Child terms with annotated genes: regulation of intestinal cholesterol absorption (10); negative regulation of intestinal lipid absorption (2); positive regulation of intestinal lipid absorption (5)
Aspect: biological process
Evidence codes: IEA electronic annotation; IMP mutant phenotype; ISO sequence orthology; ISS sequence or structural similarity

Genes annotated directly (4):
- Cldn2 (claudin 2): involved in, ISO
- Enpp7 (ectonucleotide pyrophosphatase/phosphodiesterase 7): involved in, ISS; ISO
- Cldn15 (claudin 15): involved in, ISS; IEA; ISO
- Dgat1 (diacylglycerol O-acyltransferase 1): involved in, IMP PMID:18768481

Further genes annotated to more specific terms (10):
Abcg8, Lep, Soat2, Abcg5, Apoa1, Lpcat3, Cyp8b1, Apoa4, Apoa2, Prap1
